Organism: Homo sapiens
Source: Enrichr library GWAS Catalog 2025
Set type: genes mapped to variants associated with a trait
Resource: https://www.ebi.ac.uk/gwas

Genes (501):
TSPAN9, ACAP1, ZNF423, ZFAND2B, TNFRSF13B, IL20RB, HBS1L, SPPL2A, SPTA1, ETS1, SLC39A12, LIPA, CTIF, CCDC116, CXCL6, SLC9A7, SSPN, GYPA, GFI1B, KLF3, EYA4, EMID1, TRPC6, ARHGAP15, TBC1D14,
EFHC1, SPMIP11, ITPK1, PDE3A, DMRTA1, THOC7, LST1, NR1D1, EXOC3L2, ABL1, ADGRL4, CHSY1, RNF185, POLR2B, ZNF366, PCGF3, HLA-C, ADGRF5, CSF3, BCL2, TNFSF13B, RRP12, CDC37, CDK6, CXCL12,
CNIH3, ZKSCAN5, TTC39C, LTBR, FBXO34, BAX, MYB, ZC3HAV1, TADA1, GLG1, LEPR, RAD51B, FMNL2, PRORP, APBB1IP, BAIAP2L1, BDNF, ZNF440, PTMA, SH3TC2, GPBAR1, RCSD1, FADS1, PTPRA, GTF2A1,
JAK2, GABBR1, ZBTB16, CBX7, CNNM2, SCD5, BICD2, IL2RA, DIP2A, MAP3K5, CCHCR1, CXCL2, PKIB, MYCT1, NFYA, SMG6, MAP2K2, TMC4, ICAM1, PSTPIP1, CD244, SFXN2, TRAF1, CSNK1G1, MUC21,
MXI1, NAP1L4, FLNB, FOXP1, MICAL3, APOLD1, VLDLR, ATAD2B, TULP4, SETD2, AMPD3, HLA-DPB1, ABCA2, ABO, USP50, CYRIB, FAM186A, GC, PAK2, ZNF516, SNX32, TPH1, CHP1, RASA3, CALR3,
TRIM68, GLCCI1, CES3, SUPT5H, CABLES1, HLA-DQA1, ETV7, RAPSN, CNN2, S1PR2, CSF3R, ARHGAP23, CELA3B, EHD4, FCRLB, WDR26, DYRK1A, ENO1, PRPF3, DOCK9, SSH2, TOX2, RIN3, TMEM255A, PRODH,
ANTXR2, ZNF365, BBC3, CXCR2, TRAFD1, SREBF1, PTEN, REEP3, FBLN7, NHERF1, LTA, FKBP5, RAPGEFL1, TSPAN7, LAPTM5, RBPMS, L3MBTL3, UBE2O, ITGAL, SPHK1, KRI1, CD33, CD46, MPO, MED24,
RREB1, DTHD1, BPI, HTT, ZNF292, PIEZO1, PEPD, MECOM, TSC2, NFKB1, EHD3, ZFPM2, GSDMB, VSIR, NT5DC4, BEND7, CD69, NOXRED1, MARK4, ARPC2, TBXAS1, TBC1D1, SLC35E3, C3, ATP1B3,
PML, TRIM58, WDR31, EPS15L1, PLCB2, AZIN1, EML6, FCER1G, MED12L, NINJ2, CCDC125, MEF2D, GCKR, BCL2A1, FRAT1, DPYSL5, FN1, CCDC69, NPAS2, THEMIS2, MEAK7, TLE3, LSS, TNXB, KLF12,
ACKR2, MACROH2A1, CMIP, OARD1, HNF4A, HECTD4, CXCR4, NPDC1, NOSTRIN, PLCB1, PTPRC, UBE2I, TRNP1, PMPCA, TPM2, TTC28, SIRPB1, FAM133B, KDM6B, KCNN4, ARK2N, AK3, GGT5, REST, SPRED2,
SPC25, NDFIP1, ARRB2, PRUNE2, INPP5E, OSBPL1A, ABHD17C, CDKN2A, CHD7, HIVEP3, IGF2BP3, XPO1, TRAP1, TLN2, LRRC25, GNA15, ABCC5, DACH1, LY75, JADE2, SUFU, SKAP1, TFEB, CDC42BPA, SLC2A1,
SLC22A4, PSMC3, PRTFDC1, FAM53B, TADA2A, IFITM2, CERKL, ACOXL, PRKAB1, UBE2H, GATA2, DNAJC13, TNFAIP8, PALM2AKAP2, MYO1C, COLGALT1, MYL2, DOCK8, RCBTB1, FHIP1A, MAPK4, NFKBIA, SLC45A4, LY75-CD302, AHI1,
RASA2, PSD4, RPA2, STXBP6, SWAP70, TMEM120B, RAP1GAP2, SAE1, FCER1A, SOX7, ADAM33, TSPOAP1, AMZ1, NECTIN2, EOMES, ATP13A1, LIN54, FCGR2B, DENND3, NUFIP2, MLXIPL, BACH2, ZC3HC1, CLEC4M, MSI2,
GALK1, P2RY14, DHRS12, RPN1, ZNRF3, ATXN1, CPS1, CYP8B1, CCND3, TSPAN14, NPC1, PDLIM1, LYZ, SPIC, VAT1, HDAC7, FAM228A, LRBA, CSF1, EHMT2, MTHFD2L, DNAJC12, ACVRL1, BBX, TNS3,
LYN, WDR33, TMCC2, PSORS1C1, PIGL, CCDC12, CASZ1, PRKCE, S1PR4, DEF6, E2F2, SLC39A9, HOXA6, MARK3, RPAIN, ORMDL3, PLCE1, TBC1D8, ITGA4, SLC29A3, CASP8, TREML2, SPATA32, IFIH1, CALCRL,
FLT3, NUP107, CXCR1, SLC25A24, ATP2B4, MICAL2, ETV1, HOXA3, TERT, TSPO, SLC35D1, RBMS1, LMNA, PREX1, DNAH2, PSMC3IP, KLF2, NRIP1, LCT, CFL1, BCL2L13, PXYLP1, OR2K2, PIK3R3, CDSN,
GPSM1, RAB37, VSTM4, MARCHF7, ATG14, IL7R, MAP4K4, SBNO2, MAP3K7CL, GLIS3, SLC12A7, BMPR1A, KMT5A, ACKR1, RIPOR3, ADCY5, HLA-B, SH2B3, TNFRSF10C, BLTP3A, SPTBN1, PTK2B, NSMCE2, PSORS1C2, JAML,
TNFRSF1A, CCND1, RAB5C, ATXN2, NLRP3, GPX4, ERG, ARHGAP45, RERE, MYO1G, HLX, ICAM5, VMP1, PNKD, PINX1, RABGAP1L, RAP1B, ARVCF, DARS1, PLAUR, KIAA1614, MAX, BMP6, PPCDC, CANX,
NIPSNAP2, FURIN, NUDT14, GCNT2, SLC22A5, CREBBP, PKN3, RABEP1, GYPB, THRA, LBH, DENND2B, NLRC5, KLF16, FLNA, ARHGEF12, MBNL1, ST8SIA4, DGKG, CX3CR1, GSDMA, DOT1L, UBE2E3, PTPN22, DNAH10,
RPS6KA1, SAMD15, PLEK, KIF1B, TEX14, ZFAND6, CDKAL1, VEGFA, IL17RA, CREB5, LIN28B, IRF4, GSDMC, JMJD1C, FAM76B, HLA-DQB1, SPHK2, CD226, CCDC92, LY9, PSMD3, ADD3, CD300LF, PFKFB2, FER,
STXBP5

Gene set: WHITE BLOOD CELL COUNT
